KCNMB4
Homo sapiens, Harmonizome dataset Pathway Commons Protein-Protein Interactions

potassium channel subfamily M regulatory beta subunit 4. MaxiK channels are large conductance, voltage and calcium-sensitive potassium channels which are fundamental to the control of smooth muscle tone and neuronal excitability. MaxiK channels can be formed by 2 subunits: the pore-forming alpha subunit and the modulatory beta subunit. The protein encoded by this gene is an auxiliary beta subunit which slows activation kinetics, leads to steeper calcium sensitivity, and shifts the voltage range of current activation to more negative potentials than does the beta 1 subunit. [provided by RefSeq, Jul 2008] (NCBI Entrez Gene Database, 27345)

Link: http://www.ncbi.nlm.nih.gov/gene/27345
Set type: interacting protein
Association: protein-protein associations from low-throughput or high-throughput protein-protein interaction data
Measurement: association by data aggregation

Genes (2):
PRKG1 PRKG2
